microRNA set: glucuronosyltransferase activity (GO:0015020)
Species: Mus musculus
Database: miEAA, GO Annotations indirect mature

microRNAs (16):
mmu-miR-1192, mmu-miR-15a-5p, mmu-miR-1894-5p, mmu-miR-3065-5p, mmu-miR-329-3p, mmu-miR-344d-3p, mmu-miR-344e-3p, mmu-miR-362-3p, mmu-miR-410-3p, mmu-miR-466f-3p, mmu-miR-466i-3p, mmu-miR-466l-3p, mmu-miR-467f, mmu-miR-495-3p, mmu-miR-669f-3p, mmu-miR-883a-5p
